# Serotonin Syndrome

Organism: Homo sapiens
Source: Rat Genome Database disease ontology annotations
Evidence codes: ISO sequence orthology

An adverse drug interaction characterized by altered mental status, autonomic dysfunction, and neuromuscular abnormalities. It is most frequently caused by use of both serotonin reuptake inhibitors and monoamine oxidase inhibitors, leading to excess serotonin availability in the CNS at the serotonin 1A receptor.

Genes annotated directly (1):
- CABP1 (calcium binding protein 1): ISO PMID:19224364

Identifier: DOID:9002607
Synonyms: Serotonin Syndromes
Parent terms: is a syndrome; is a Drug-Related Side Effects and Adverse Reactions
